Organism: Danio rerio
Source: Alliance of Genome Resources curated wild-type expression
Aspect: zebrafish anatomy

Genes expressed here (12):
- bmp4 (bone morphogenetic protein 4): (Hatching:Pec-fin, RNA in situ) PMID:29400650; (Hatching:Long-pec, RNA in situ) PMID:20413782; 19 more
- elnb (elastin b): (Larval:Days 21-29, immunohistochemistry) PMID:37679366; (Larval:Days 14-20, immunohistochemistry) PMID:37679366; 1 more
- hcn4 (hyperpolarization activated cyclic nucleotide gated potassium channel 4): (Hatching:Long-pec, RNA in situ) PMID:29361575
- isl1a (ISL LIM homeobox 1a): (Hatching:Long-pec, immunohistochemistry) PMID:29361575
- mylka (myosin, light chain kinase a): (Larval:Days 21-29, immunohistochemistry) PMID:37679366
- nppa (natriuretic peptide A): (Adult, RNA in situ) PMID:25282101
- sgo1 (shugoshin 1): (Adult, RNA in situ) PMID:25282101
- shox2 (shox homeobox 2): (Hatching:Long-pec, RNA in situ) PMID:29361575
- tbx1 (T-box transcription factor 1): (Hatching:Pec-fin, RNA in situ) PMID:16323078
- tbx18 (T-box transcription factor 18): (Larval:Day 4, RNA in situ) PMID:12175500; (Hatching:Pec-fin, RNA in situ) PMID:12175500; 2 more
- tbx20 (T-box transcription factor 20): (Larval:Protruding-mouth, RNA in situ) PMID:19158954
- tbx2b (T-box transcription factor 2b): (Hatching:Long-pec, RNA in situ) PMID:29361575; (Hatching:Long-pec, RNA in situ) PMID:29400650; 3 more

Further genes annotated to more specific terms (1):
- myl7 (myosin, light chain 7, regulatory)

Structure: sinus venosus
Heart region collecting blood from the paired common cardinal veins and delivering to the atrium. One of four components of the heart. The sinus venosus also acts as a pacemaker and is the first to contract.
Identifier: ZFA:0000154
Synonyms: inflow tract
Parent terms: is a anatomical entity; is a multi-tissue structure; part of heart
Child terms with annotated genes: sinoatrial valve (5)
